Gene set: NCI-H2141
Species: Homo sapiens
Database: Harmonizome dataset COSMIC Cell Line Gene Mutation Profiles
Description: disease: carcinoma; small cell lung cancer (lung primary) (Cell Line Ontology, CLO_0008058)
Set type: cell line
Association: gene-cell line associations by mutation of gene in cell line
Measurement: gene mutation by data aggregation

Genes (724):
OR5D16, SIPA1L3, SLC2A12, SLC4A1, TMEM132D, MOCS2, EIF5B, OR9G1, COL19A1, AKAP12, SMC1A, USP13, ANKLE1, GCK, MUC4, ABCB1, ADAMTSL1, MUC3B, ANKRD6, GRIN2B, PPP1R12A, LMO7, CLINT1, IL17REL, MBD5,
ADAM7, CRH, AKT2, CADM2, PGC, CACNA1C, NRAP, ZFHX4, SCAMP3, MEF2D, PER1, SSX3, DNAJB6, LRP1B, STYXL2, FOXP4, CARD6, UBAC1, ICE2, PREX1, KIF26B, SLC22A25, COL7A1, KSR1, PCDHB12,
OFD1, PAPPA, CTIF, ABCA10, ST18, GLDC, DDN, TUBB7P, SLC9C1, IRF2, LYZL6, EYS, PRODH2, LPA, OR4A16, GRXCR2, SLC2A3, PAH, ITIH4, DENND4C, DPP4, CDC42EP4, DRC7, IGDCC4, LEPR,
ITPRIPL1, TRDN, BDNF, INHBA, CACNA1G, ZNF394, OR5AU1, CFC1, SEMA3E, GABBR2, ECPAS, DMXL2, SLC22A6, STARD13, HYDIN, RAD17, DGCR8, CTPS2, MAPK3, AP2A2, MC3R, GTF2IRD2B, TFG, RTL9, CD5L,
HIVEP3, MARK1, TRHDE, RECK, ANKMY1, CNTN3, ADGRV1, THSD4, PDLIM2, SLC28A1, CDK15, DAGLB, HSD17B11, EXOSC2, SS18L1, GAPDHS, ZIM2, PARP8, FGA, DNAH3, ARHGAP32, MPHOSPH9, KRT73, RIMBP2, MUC16,
ADAMTSL3, GNL3, SPTLC3, OGDH, OR2M7, KIR3DL1, PITPNM2, MEF2C, NAA10, TEK, ELAVL2, IL24, RFXANK, EHBP1L1, MAGI2, MESP2, WHAMM, WNK2, OR9G4, USP7, WTIP, PCDH11X, KRT23, INSYN2B, CCL14,
SH2D5, MANEA, DACT1, PGLYRP3, CYP24A1, PLCZ1, EPG5, DLGAP5, ADGRD1, DNAH5, AHNAK2, MEX3D, ROR1, CATSPER4, TGM5, TRIM16, NDUFV1, CA9, FN1, PRSS3, SERPINB8, SEMA6C, CLIP1, CSF2RB, CA5BP1,
MYH11, GXYLT2, OR4K13, CEP192, VWA5A, CCNYL2, ZNF626, SGSM1, EDN1, ABCC12, MGAM, HSH2D, CAPN11, PODN, MPZ, ETNK1, SLC17A8, CALM3, FES, RBMX, COBL, P2RY6, CILP2, RRBP1, CCN4,
CYP2A13, ALPK3, RPF2, MCF2, C3, TCF20, MRPL23, ACTL9, DHX38, PDC, ZFPM2, USP32, G6PC3, LBP, B4GALNT2, GRM1, RAI1, SYNE2, SF3B2, ZSCAN30, KANK2, SGIP1, MTUS2, TTLL2, TAS2R50,
ARHGAP28, CDH7, ZKSCAN3, LIPE, CHD3, P3H1, HEATR5A, EPPK1, SPHK1, MYO18B, PCDHGB4, TDRD9, ETV5, NAV3, AKT3, SHANK1, LTBP1, STON2, ADGRF3, DYNC1H1, SETD1B, NRIP1, PLPP5, RBMXL3, HIVEP2,
OTOF, CP, KIAA1671, OLFML2B, TTLL8, POLDIP3, DHX15, MUC3A, SLC6A19, GPAT4, FAM135B, FLNC, DSG3, SVEP1, GLT6D1, CHEK2, IGF2R, SLC5A5, MIS18BP1, L1CAM, SPINK13, NOX1, HOXA6, RAD21L1, PLIN3,
VAV3, NDRG1, HGSNAT, NUF2, AHNAK, GGN, CACNA2D4, CLPB, NEB, TRMT6, ZNF70, EDEM2, FSTL5, PRB2, SORCS3, PACS2, RAB9B, TTN, NOL11, DIO2, ZC3H7B, CLIP2, CDC45, KIAA0232, ZCCHC17,
CACNA1S, HACE1, NLRP8, TMPRSS15, SNX30, SYT6, OVOL1, KRTAP5-7, IL4I1, OR5L2, EPHA4, TMEM79, ADGRG6, KDELR3, NR5A2, MUC19, TRPV4, SPTBN1, ASPG, CAMTA1, CERKL, MYH4, TTC27, PPM1H, NSMF,
TDRD12, SLC37A2, LAMA2, SLC6A5, EBNA1BP2, ABCD3, MAD1L1, AMY2B, ADAMTS12, CAGE1, ABCC4, PDCD11, IRX3, INPP4A, TMEM67, FMO2, NIPBL, PZP, MYH13, CD82, OR14K1, WDR87, MSR1, PTPRC, ABRA,
KCNK6, ATP8B4, EWSR1, MYCBP2, DLEC1, ELFN2, AUP1, STAG2, USP9Y, SLC38A4, TAS2R41, OBSCN, ITLN1, FSCB, ABCC2, ATP13A2, PKN3, RGS18, SACS, HCN1, NDUFA6, PRCP, ARHGEF17, GAB4, GSDMA,
KLHL26, HFM1, ADGB, CLASP2, DNAH6, CDH20, TCHH, APOB, PSD4, PEAR1, PRKRA, PSMC6, HCN3, NME8, SLITRK6, STXBP1, ORAI3, TOP2A, SP7, ZNF208, ARID4A, SAMSN1, NPAS3, GRIK3, ADAMTS17,
ANKFN1, VWA3A, RFX3, DYSF, CDH10, SH2D2A, AIFM3, LRP2, LRP1, FMO6P, CDK8, ABCC5, PCED1B, AMER1, SNX31, ANKRD36C, OR14A2, AKR1C8, ZNF831, MAN2C1, KDM6B, SLC17A6, MC2R, EPS8L3, GPR17,
TREML2, SIDT1, SERPINB1, HOXD3, SIK3, NOS3, HMCN1, ACOX3, ADAMTS1, MYH7, SPATA3, EML5, ADAMTS20, RBM25, ERI1, GGA2, POC5, KIF2B, FCGBP, KANK4, GPD2, FER1L6, RB1, NELL2, BCAP31,
TNS2, BIRC2, PRX, SPHKAP, SCN7A, KDM5C, HIPK3, DPPA2, LRRC3B, SLC5A12, PKHD1L1, TNFRSF21, NUP205, TEX14, MAN1A1, FAM110B, WFDC11, ARL4C, KCNU1, EREG, SPOCD1, DOCK7, DISC1, MYOM2, MAU2,
SOCS5, ZNF729, TSR1, ART3, PCSK6, IREB2, RPL31, OR6F1, CSMD1, NTPCR, DOCK4, ERP44, PRC1, DMRT1, PNPLA6, CYP4A22, B3GNT1, OR5AN1, COL25A1, TRIM51, ACRV1, NUTM2F, DLGAP2, NLRP2, GREM2,
CPT1A, LRRC53, CETN1, RNF4, PTPN6, KAT2A, KCNJ12, PRRC2C, RYR2, OR4K14, PITPNM3, USP39, RFX8, MOG, PLEKHD1, PHLDB1, KSR2, SLITRK2, CLCNKB, NOS2, MAP4K1, SPEF2, TIE1, CATSPERG, FGFR3,
KCNH7, ANK2, APOH, PDZD2, SLC9A9, ADAM23, SPTB, CCNA1, GRXCR1, OR52A5, RFPL1, TAS2R31, TPTE, SLX4, FBN3, CTNND2, C1D, MMP15, ADAM2, TENT5A, ZNF606, CLDN12, CEP135, MTBP, KIF2C,
ITGB8, BARHL1, OR52E6, NETO1, VWA8, ZNF441, PRDM9, PAOX, CIZ1, ZNF14, GARRE1, NBEA, ERICH1, RGS9, OR2T1, BBS4, SPTA1, AURKAIP1, FTHL17, IGSF21, FERD3L, RPS6KA5, YTHDF3, SLC35D4, PSKH2,
KMT2C, TAGLN3, COPS2, FAHD2B, PEG3, EXD3, SYT14, PRLR, NDUFB6, NID2, ACAN, RUNDC3B, RNF17, ABCA6, GGPS1, SYT5, UNC13A, USO1, TP53AIP1, KIAA1755, TNS3, ADD1, OR5AP2, ADAMTSL2, P2RX1,
CCDC81, KCNB1, FASTKD5, OTOA, SCCPDH, HEATR1, TTLL5, SERPINA10, DNAH17, COL5A1, MUC12, VPS13C, COL8A1, RRH, SEPTIN14, COX16, ZNF716, DIAPH1, KCNH5, SLC9C2, ARHGAP24, PTGER3, SETD5, XCR1, MYRIP,
ABCF2, CCNE1, LUZP4, EGF, ATP2B2, OR4P4, BCAS3, BLTP1, OTUD7B, PRPF19, PRDM15, NTRK3, STAG1, PDE12, OR56A3, OR5D14, SIN3A, RELCH, TP53, ITGA7, TNXB, KIF13B, TRMT9B, UGT2B11, ACOXL,
LUZP1, DSCAML1, ZNF460, HERC2, LRSAM1, AWAT2, SMYD3, MDGA2, VCF2, CLRN1, STK3, CTNNA2, PUS7, DNAH7, IGFN1, COG5, HSPA4, OCM2, EPHA2, PRICKLE2, SHANK2, FKBP9, CYP20A1, CCDC14, DCC,
GIMAP2, GAS2, NAPA, SPATS2, DPH6, CYP2J2, UBOX5, IL2RG, ALB, MYBPH, F8, CYP11B1, ZEB1, IGHV1OR21-1, PTPRF, FRMPD1, SIK2, ADGRG4, PLB1, PKD1L2, RASGRP3, FAM178B, PTPRD, USP36, MAPRE1,
PCP4L1, QTGAL, CCDC22, ZNF732, CSMD3, NFATC4, PPIP5K2, TRPM3, PTCD1, DSG1, SLC22A24, MIA3, CTSF, TLN1, RALBP1, HIP1R, TENT5D, PDE4DIP, NES, CFAP74, OR2H1, NOX5, ESCO1, FAT4
